su6656
Homo sapiens, DSigDB

Evidence: ChEMBL activity

Targets (8):
- STAT6 (signal transducer and activator of transcription 6): Potency 2511.9 nM
- CYP3A4 (cytochrome P450 family 3 subfamily A member 4): AC50 5011.87 nM; Potency 5011.9 nM
- SMN1; SMN2: Potency 11220.2 nM
- MPHOSPH8 (M-phase phosphoprotein 8): Potency 17782.8 nM
- NFKB1 (nuclear factor kappa B subunit 1): Potency 1584.9 nM
- CYP1A2 (cytochrome P450 family 1 subfamily A member 2): AC50 316.23 nM
- EHMT2 (euchromatic histone lysine methyltransferase 2): Potency 11220.2 nM
- HBB (hemoglobin subunit beta): Potency 3981.1 nM
